Pathway: Azithromycin Action Pathway
Species: Homo sapiens
Database: PathWhiz, Enrichment Map gene sets
Identifier: PW000345

Genes (1):
rplS
